Disease: Congenital chronic diarrhea with protein-losing enteropathy
Species: Homo sapiens
Database: Orphanet rare diseases and associated genes
Description: Congenital chronic diarrhea with protein-losing enteropathy is a rare, genetic, intestinal disease characterized by early-onset, chronic, non-infectious, non-bloody, watery diarrhea associated with protein-losing enteropathy which results in hypoalbuminemia, hypogammaglobulinemia and elevated stool alpha-1-antitrypsin. Patients typically present severe, intractable diarrhea, failure to thrive, recurrent infections and edema.
Identifier: ORPHA:329242
Parent terms: is a Intractable diarrhea of infancy; is a Genetic intractable diarrhea of infancy

Associated genes (2):
- DGAT1 (diacylglycerol O-acyltransferase 1): disease-causing germline mutation(s) (loss of function), PMID:23114594
- PLVAP (plasmalemma vesicle associated protein): disease-causing germline mutation(s) (loss of function), PMID:29661969
